Natural killer cell, Stomach, Gastric Cancer
Homo sapiens, CellMarker 2.0

Cell Ontology: CL:0000623
Papers: Single-Cell Genomic Characterization Reveals the Cellular Reprogramming of the Gastric Tumor Microenvironment. Clinical cancer research : an official journal of the American Association for 2020 (PMID 32060101) | Immune Landscape of Gastric Carcinoma Tumor Microenvironment Identifies a Peritoneal Relapse Relevant Immune Signature. Frontiers in immunology 2021 (PMID 34054812)
Tissue: Stomach
Condition: Gastric Cancer

Marker genes (31):
- LDB3 (LIM domain binding 3): experiment (PMID 34054812)
- TCTN2 (tectonic family member 2): experiment (PMID 34054812)
- IGFBP5 (insulin like growth factor binding protein 5): experiment (PMID 34054812)
- FUT5 (fucosyltransferase 5): experiment (PMID 34054812)
- GNLY (granulysin): experiment (PMID 32060101)
- PDLIM4 (PDZ and LIM domain 4): experiment (PMID 34054812)
- ZNF528 (zinc finger protein 528): experiment (PMID 34054812)
- NKG7 (natural killer cell granule protein 7): experiment (PMID 32060101)
- BCL2 (BCL2 apoptosis regulator): experiment (PMID 34054812)
- CDC5L (cell division cycle 5 like): experiment (PMID 34054812)
- ZNF747 (zinc finger protein 747): experiment (PMID 34054812)
- PSMD4 (proteasome 26S subunit ubiquitin receptor, non-ATPase 4): experiment (PMID 34054812)
- ZNF205 (zinc finger protein 205): experiment (PMID 34054812)
- PRX (periaxin): experiment (PMID 34054812)
- MAPRE3 (microtubule associated protein RP/EB family member 3): experiment (PMID 34054812)
- FGF18 (fibroblast growth factor 18): experiment (PMID 34054812)
- AF107846: experiment (PMID 34054812)
- ALDH1B1 (aldehyde dehydrogenase 1 family member B1): experiment (PMID 34054812)
- TBXA2R (thromboxane A2 receptor): experiment (PMID 34054812)
- NM_017616: experiment (PMID 34054812)
- NCR1 (natural cytotoxicity triggering receptor 1): experiment (PMID 32060101, 34054812)
- XCL2 (X-C motif chemokine ligand 2): experiment (PMID 32060101)
- MCM3AP (minichromosome maintenance complex component 3 associated protein): experiment (PMID 34054812)
- TINAGL1 (tubulointerstitial nephritis antigen like 1): experiment (PMID 34054812)
- FZR1 (fizzy and cell division cycle 20 related 1): experiment (PMID 34054812)
- AL080130: experiment (PMID 34054812)
- XCL1 (X-C motif chemokine ligand 1): experiment (PMID 34054812)
- ADARB1 (adenosine deaminase RNA specific B1): experiment (PMID 34054812)
- MRC2 (mannose receptor C-type 2): experiment (PMID 34054812)
- NM_014274: experiment (PMID 34054812)
- SLC30A5 (solute carrier family 30 member 5): experiment (PMID 34054812)
